Set: brain myelin
Species: Homo sapiens
Database: Harmonizome dataset TISSUES Text-mining Tissue Protein Expression Evidence Scores
Set type: tissue
Association: protein-tissue associations from automated text-mining of biomedical literature
Measurement: association by text-mining

Genes (86):
MBP, MAG, PLP1, ENPP6, CNP, UGT8, NT5E, GAL3ST1, PDIA4, MOBP, ETNK1, SELENOI, ATP6V0C, ARHGAP4, CEPT1, PDIA6, KIF1A, GJC2, EIF2B5, HAGH, PRMT5, MOG, GNPAT, CALM3, CALM2,
CALM1, SNHG12, NFASC, PPP1R15A, PRP4K, TLK1, STK4, OMG, MAP4K5, PRKD3, EPGN, TNR, PLK4, PDIA3, FLOT1, BCAN, H2AC7, H2AC14, H2AC12, H2AJ, MACROH2A2, H2AC17, H2AB1, H2AZ2, H2AB2,
H2AC11, PARK7, H2AC8, H2AC4, DAND5, MACROH2A1, MARK2, UGCG, CSNK2B, IL2RG, HNRNPDL, SMPD2, VLDLR, ANXA7, IFT122, HNRNPC, CHKA, DYRK1A, CP, CYCS, PYGB, PYGL, PYGM, LCK, KL,
MAPK1, LATS1, ATF4, CAVIN2, CRYAB, HIF1A, SMUG1, FTL, FTH1, CALCA, TAC1
